Relations of Saccharomyces cerevisiae CSH1 in curated interaction databases, through Pathway Commons

CSH1 interacts with CCR4 (BioGRID) [PMID 29158339]; CCT3 (BioGRID) [PMID 18511909].